# Kidney Diseases

Organism: Homo sapiens
Source: DisGeNET, all sources
Class: Disease or Syndrome

Score 0.3 or more (93):
- UMOD (uromodulin)
- AGTR1 (angiotensin II receptor type 1)
- B2M (beta-2-microglobulin)
- TTC21B (tetratricopeptide repeat domain 21B)
- TREX1 (three prime repair exonuclease 1)
- RPGRIP1L (RPGRIP1 like)
- AGT (angiotensinogen)
- ALB (albumin)
- CST3 (cystatin C)
- ACE (angiotensin I converting enzyme)
- EDN1 (endothelin 1)
- EPO (erythropoietin)
- FGA (fibrinogen alpha chain)
- LCN2 (lipocalin 2)
- MTHFR (methylenetetrahydrofolate reductase)
- NFE2L2 (NFE2 like bZIP transcription factor 2)
- REN (renin)
- TGFB1 (transforming growth factor beta 1)
- KL (klotho)
- IGF1 (insulin like growth factor 1)
- NPHS1 (NPHS1 adhesion molecule, nephrin)
- IL1RN (interleukin 1 receptor antagonist)
- MPO (myeloperoxidase)
- HAVCR1 (hepatitis A virus cellular receptor 1)
- PTGS2 (prostaglandin-endoperoxide synthase 2)
- COL4A1 (collagen type IV alpha 1 chain)
- SOD2 (superoxide dismutase 2)
- SPP1 (secreted phosphoprotein 1)
- WNK1 (WNK lysine deficient protein kinase 1)
- FGF2 (fibroblast growth factor 2)
- LRP2 (LDL receptor related protein 2)
- NOS2 (nitric oxide synthase 2)
- PPARA (peroxisome proliferator activated receptor alpha)
- SLC12A3 (solute carrier family 12 member 3)
- SPARC (secreted protein acidic and cysteine rich)
- ANXA1 (annexin A1)
- CASP1 (caspase 1)
- EGF (epidermal growth factor)
- THG1L (tRNA-histidine guanylyltransferase 1 like)
- ACKR3 (atypical chemokine receptor 3)
- MIR21 (microRNA 21)
- PARP1 (poly(ADP-ribose) polymerase 1)
- CLU (clusterin)
- CYBB (cytochrome b-245 beta chain)
- CYP2C8 (cytochrome P450 family 2 subfamily C member 8)
- CYP3A5 (cytochrome P450 family 3 subfamily A member 5)
- FABP4 (fatty acid binding protein 4)
- GSTP1 (glutathione S-transferase pi 1)
- HNF1A (HNF1 homeobox A)
- SV2B (synaptic vesicle glycoprotein 2B)
- SLC7A9 (solute carrier family 7 member 9)
- PYCARD (PYD and CARD domain containing)
- WNT4 (Wnt family member 4)
- GLIS2 (GLIS family zinc finger 2)
- IL33 (interleukin 33)
- MIR192 (microRNA 192)
- ACTA2 (actin alpha 2, smooth muscle)
- ADRA1B (adrenoceptor alpha 1B)
- ALAD (aminolevulinate dehydratase)
- CALB1 (calbindin 1)
- CDKN1A (cyclin dependent kinase inhibitor 1A)
- CSF3 (colony stimulating factor 3)
- CTF1 (cardiotrophin 1)
- CTSD (cathepsin D)
- NQO1 (NAD(P)H quinone dehydrogenase 1)
- GATM (glycine amidinotransferase)
- NR4A1 (nuclear receptor subfamily 4 group A member 1)
- HOXA11 (homeobox A11)
- HOXD11 (homeobox D11)
- LEPR (leptin receptor)
- MMP9 (matrix metallopeptidase 9)
- MXI1 (MAX interactor 1, dimerization protein)
- NPR1 (natriuretic peptide receptor 1)
- PCSK5 (proprotein convertase subtilisin/kexin type 5)
- POMC (proopiomelanocortin)
- RBP4 (retinol binding protein 4)
- CCL2 (C-C motif chemokine ligand 2)
- SLC22A2 (solute carrier family 22 member 2)
- SMPD1 (sphingomyelin phosphodiesterase 1)
- TERT (telomerase reverse transcriptase)
- TFAP2A (transcription factor AP-2 alpha)
- TFF3 (trefoil factor 3)
- THAS (thoracoabdominal syndrome)
- TRPC6 (transient receptor potential cation channel subfamily C member 6)
- RASAL1 (RAS protein activator like 1)
- RGN (regucalcin)
- SIX2 (SIX homeobox 2)
- RRM2B (ribonucleotide reductase regulatory TP53 inducible subunit M2B)
- CNNM2 (cyclin and CBS domain divalent metal cation transport mediator 2)
- SLC47A1 (solute carrier family 47 member 1)
- IFT122 (intraflagellar transport 122)
- MT4 (metallothionein 4)
- NEK8 (NIMA related kinase 8)

Score 0.1 to 0.3 (141):
ADRB2 BMP7 ABCB1 CCL5 CASP3 CASP9 G6PD MIF TGFBI TGFBR2 RAMP2 XYLT1 CASP8 CFH MKI67 MYH9 PPP3CA RELB SREBF1 SREBF2 TGFBR1 ABCC3 NLRP3 CYGB LMX1B
PPARG WT1 INS GLA APOA1 LYZ TTR HNF4A MEFV CD151 FOS EIF2AK3 IFT140 TMEM67 CCND1 BLK SCARB2 GCK NPHP1 SCNN1A SCNN1G ABCC8 WFS1 FAM20A CEP290
WDR73 CLDN19 ACTN4 AKR1B1 APOE CAV1 CEL COL4A3 COL4A5 COL7A1 CCN2 DPP4 FOXI1 GABPA HIC1 HLA-DPB2 HPRT1 IL6 IL10 PDX1 KCNJ10 KCNJ11 NR3C2 MUC1 NEUROD1
NOS3 PAFAH1B1 PRDX1 SERPINE1 PAX4 SLC26A4 PKD1 PKD2 PRODH PSMB8 PTH SAA1 SCNN1B SLC5A2 HNF1B TNF VEGFA WAS WIPF1 YWHAE NPHS2 FGF23 LAGE3 KLF11 APOL1
ADIPOQ RAPGEF5 MAFB AGPAT2 WDR4 ZNF423 SIRT1 MMACHC APPL1 IFT172 VPS33B BSCL2 SEC61A1 TPRKB TMEM216 TMEM138 DYNC2LI1 ADA2 DYNC2I1 OSGEP NUP133 ALG1 INPP5E NUP107 CC2D2A
IFT80 WDR19 ACE2 IGAN1 VIPAS39 NOD2 TMEM237 TMEM231 DYNC2H1 CFHR5 DYNC2I2 TP53RK HORMAD2 CEP120 CAVIN1 CISD2

Score below 0.1, mostly text-mined (944):
ADM, CRP, GCG, IL1B, POSTN, CNDP1, ACTB, AGER, ESR1, GLP1R, IL17A, LGALS3, TLR4, VDR, ELMO1, EHMT1, COL4A4, MTOR, HIF1A, HLA-DRB1, RAC1, SLC2A1, STAT3, ZGLP1, CAT,
CCR5, CTNNB1, DECR1, EGFR, FN1, HMOX1, LEP, LPA, PLG, PON1, TNFRSF1A, CABIN1, CD2AP, PGR-AS1, ABO, ANGPT1, ANGPT2, BCL2, VPS51, G6PC1, GH1, IGHA1, KLK1, NFKB1, PSMD9,
RENBP, SOD1, TM7SF2, TP53, TRPC5, KEAP1, ATP6AP2, FGF21, INF2, COQ8B, GPBAR1, CCR2, ACACB, ATM, AVP, DDR1, CYBA, DCN, EDNRA, HGF, HP, IL1A, IL4, CXCL8, IL18,
CXCL10, SMAD3, SMAD7, MBL2, MMP2, MPV17, NPPB, PAX2, PKHD1, PRKCB, PRKD1, MOK, SLC2A2, ADAM17, THBS1, TXN, SCGB1A1, SLC33A1, GDF15, KLK4, IQCB1, SMARCAL1, HAMP, PCSK9, ACR,
ADD1, AGTR2, APOC3, CLCN5, COL4A6, CYP24A1, EGR1, FABP1, FOXO1, GJA1, GPX3, GSTM1, HLA-DQA1, HMGB1, HSPG2, KDR, MAP3K5, MMP7, MYO1E, CCN3, PODXL, MAPK8, RELA, RTN1, SDC2,
SELL, SGK1, SLC4A1, SYT1, TIMP1, TLR2, TMSB4X, TSC2, CUBN, CLDN16, OGA, PPARGC1A, UTS2, SYNPO, DIANPH, ERAL1, DKK3, COQ2, HIPK2, KLF15, IL22, TNFRSF12A, TLR9, AHI1, APOM,
GORASP1, RBM45, SLC9C1, MIR155, ADAM10, ADRA1A, ADRA2B, AFM, AGRP, JAG1, AHR, AHSG, AKT1, ALPL, AMBP, APEX1, FAS, ARSA, STS, BDKRB1, BDNF, BGN, BRS3, BTK, C3,
CAD, CALD1, CASR, CD14, MS4A1, CD80, CD40, CDC42, CFTR, CLCNKB, COX8A, CP, MAPK14, CTLA4, CTNS, CTSL, CX3CR1, CYP2E1, CYP3A4, ENO1, FAT1, FCGRT, FOXC1, FLI1, GATA3,
GHR, CXCR3, UTS2R, GPR42, HBA1, HFE, HSD11B2, HSPA9, ICAM1, IFNG, IGFBP7, IGHG3, IHG1, IL2, ILK, IDO1, INSR, ITGAM, KNG1, MGP, MT-CO1, MT-CO2, MTRR, MYH2, NAGLU,
NCF2, NGF, NOTCH1, NOTCH3, NPPA, SLC11A2, NTRK1, P2RX7, CNTN3, ENPP1, SERPINF1, PLA2G1B, PRKAA1, PRKAA2, PRKAB1, MAPK3, RNU1-4, RPS6KA1, RPS19, SCD, SCN7A, CXCL12, SLC12A1, SOAT1, SSTR4,
TCF7L2, TGFA, TIMP2, TNFRSF1B, TSC1, VCAM1, VWF, CXCR4, MANF, HMGA2, ULK1, CUL3, DGKE, SOCS1, IRS2, ADAM19, TNFSF13, MAP3K14, ARTN, LPAR2, XPR1, KLF4, NR1H4, HDAC6, ANP32B,
CXCR6, TNFSF13B, HPSE, GADD45G, NEDD4L, SIRT3, MLYCD, DDAH1, CADM1, SLC17A5, ANGPTL3, SETD2, NOX4, SIRT6, NBAS, TREM1, KRT20, RCBTB1, RETN, PDSS2, HHIP, AGXT2, CRELD2, NOX5, SLC19A3,
THSD7A, FRMD3, COPD, NPHP4, IFNL3, AQP11, GOLGA6A, MIR182, MIR214, LINC01672, MTCO2P12, ABCA1, ACACA, ADCYAP1, ADD3, ALOX12, ALOX5, AMH, SLC25A4, APOA4, APOB, APOC1, APRT, KLK3, AQP1,
AQP2, AQP4, AQP5, AQP6, AREG, ARF6, ARG2, BMAL1, ARRB1, ARSL, SERPINC1, ATF4, ATIC, ATR, BCL3, BGLAP, BLVRA, BMI1, DST, BRAF, BSG, BTF3P11, C3AR1, C5, C5AR1,
CA1, CA2, CALR, CAMK4, CARS1, CAV2, RUNX2, CD5L, CD28, CD34, CD36, CD40LG, CDH5, CDH13, CDK4, CDK9, CDKN1C, CDKN2A, CEBPB, CETP, CFL1, CHGA, CHI3L1, CHIT1, CISH,
ERCC8, CLC, CMA1, CCR3, ABCC2, CNR1, COL4A2, COL11A2, MAP3K8, CR2, CRK, CSF1, CSH1, CSH2, VCAN, CTSB, CYLD, CYP2A6, CYP2B6, CYP2C19, CYP2C9, CYP19A1, CYP27B1, DAB2, DAO,
DBH, DDIT3, DDOST, DES, DIAPH1, DMRT1, DNASE2, DRD3, ATN1, RCAN1, HBEGF, DUSP5, EDA, EDNRB, EFNB1, EFNB2, CELA1, ELAVL1, ENG, ENO2, STX2, ERBB4, ERCC1, ERCC4, ESRRA,
ESRRG, ETFA, ETS1, EYA1, F2, F2R, F3, F5, F10, FABP2, ACSL1, PTK2B, FCGR2A, FCGR2B, FGF13, FGG, FGL1, FOXC2, FLII, FLT1, FMOD, FOSB, FOSL2, GAST, SLC37A4,
GAD1, GAD2, GAS1, GC, GCKR, GEM, GFPT1, GCLC, GLO1, GNAO1, GNB3, GOLGB1, GPT, GPX4, GRP, GSK3B, GSN, GSTT1, GUCA2A, GUCA2B, HAS2, HAS3, HDAC1, HDAC2, CFHR1,
HLA-C, HLA-DPA1, HLA-DQB1, HLA-DQB2, HLA-E, HPS1, HPT, HRES1, PRMT1, HES1, HSPA1A, HSPA1B, HSPA4, HSPA5, HSP90AA1, NDST1, HTC2, ID1, CFI, IFI27, IFN1@, IFNA1, IFNA13, IFNAR1, IFNB1,
IGFBP1, IGFBP3, IL1R1, IL2RA, IL7R, IL9, CXCR2, INHBC, INPP5D, IRF5, ITGA2, ITGB1, ITGB2, JUN, JUNB, JUND, KCNE1, KCNQ1, KIR2DS1, KIR2DS3, KIR3DL1, KIR3DS1, KIT, KRAS, LAMA5,
LAMB2, LCAT, LDLR, LECT2, LGALS1, LIMS1, LIPC, LMNA, LOXL2, LPL, LTA, LTF, SMAD2, MAS1, MCL1, CD46, SMCP, MDH2, MDM2, MFAP1, CXCL9, MLN, KMT2A, MME, MMP10,
MMP14, MTR, MST1R, MT-ATP6, MT-CO3, MT-ND5, MT-TT, MYBPH, NCAM1, NDN, NFYA, NGFR, NOS1, NPY, NOTCH2, NOTCH4, YBX1, TNFRSF11B, PAEP, PAH, PC, PCBD1, PCNA, PDCD1, PF4,
CFP, PIK3CG, PLA2G2A, PLAT, PLAU, PLAUR, PLXNA1, PON2, PPIA, PRD, PRKCA, MAPK1, MAP2K7, PROC, PSMA6, PTEN, PTGDS, PTGS1, PTK2, PTPRC, PTX3, PVR, RAB4A, RAG1, RARA,
RARRES2, PLAAT4, REG1A, RFC1, RMRP, RNASE2, ROS1, RPL10, RPL17, DDI2, S100A8, SALL1, SCT, SRL, CCL7, CCL21, SDC1, SDC4, SELE, SFRP1, SFTPD, SHBG, SKP2, SLC5A1, SLC9A3,
SLC15A2, SMARCB1, SIGLEC1, SNCA, SNRPD1, SOD3, SORD, SOX2, SP3, SRC, TRIM21, SSBP1, SST, ST2, STAT4, STATH, SULT1E1, TAC1, TAGLN, TBX3, TRBV20OR9-2, TFRC, TGFB2, THBD, THBS2,
THY1, TIMP3, TLR3, NR2E1, TPM3, CRISP2, TRPC1, TRPC3, TWIST1, TNFSF4, TNFRSF4, TYRO3, TYROBP, TYRP1, UCHL1, UGT2B17, KDM6A, VASP, VEGFC, VHL, EZR, VIM, TRPV1, VTN, WNT9A,
XDH, YWHAZ, ZFP36, ZNF236, ALMS1, TFEB, TBX18, RNF217-AS1, AIMP2, NR4A3, SLC25A16, MKKS, PLA2G6, BBOX1, ITGA8, AP3B1, RUVBL1, AOC3, KCNK5, VAMP8, MBTPS1, TNFSF10, TNFRSF6B, NRP2, NRP1,
KAT2B, PROZ, LDB1, PER2, ARHGEF7, SELENBP1, PGLYRP1, HAP1, SOCS3, NAT8, PKD2L1, SLC7A7, FCGR2C, COX7A2L, NOG, CD163, SLC22A6, SLC22A8, GRAP2, FADS2, NTN1, AIM2, TBPL1, PTGES, CLOCK,
BMS1, SPATA2, ARHGEF11, MAGI2, HDAC5, ABCB6, TRAP1, NAMPT, CELA3A, GDF11, KLF2, CORO2B, NSA2, UNC13B, ZNRD2, UBD, SLC19A2, CCT2, MTHFS, AHSA1, SH2B2, TXNIP, PDPN, CTCF, DCTN6,
MASP2, CAPN9, NES, SDCCAG8, CFHR3, MAGED2, FERMT2, MAPRE2, KCNQ1OT1, GTF2A1L, STON1, TREH, CHEK2, ACKR5, PHB2, CRIPTOP6, VASH1, NLRP1, SACM1L, KLRK1, MAPRE1, PLA2R1, PALLD, MYO16, MCF2L2,
DDN, KDM6B, TBC1D9, STAB1, BRD4, TNFRSF13B, MMD, PSD4, DDAH2, RIGI, LY96, RNF19A, SOSTDC1, CHMP2B, POLDIP2, PTPN22, CLEC4E, FOXD3, NOX1, INVS, PALD1, IL37, IL17C, GNMT, SMPDL3B,
SGSM3, RGCC, COMMD5, C1GALT1C1, ICOS, NXPH1, MBL3P, TAS2R13, SOST, ASCC1, DERL2, TMED7, NOSIP, SNX9, IL23A, GPRC5B, ANLN, CCHCR1, FBLIM1, MKS1, TESC, MOCOS, BBS7, RNLS, FAR2,
CNDP2, ZC4H2, CCL28, SLC2A9, SUCNR1, ANKS1B, C1GALT1, SEMA3G, GOPC, USP36, EPB41L5, TRIB3, ZNF410, TP53INP2, ELOVL5, UBE2O, XPNPEP3, TNMD, XYLT2, IFIH1, ABCG8, PALS1, SMURF2, COLEC11, EFHD2,
BHLHE41, CEP97, NLRX1, VTCN1, JADE1, BICC1, ALPK1, ITPKC, PDGFD, WNT10A, CMIP, APOL4, APOL3, SETD7, ARHGAP24, HMCN1, MINDY4, WDR83, NT5C1A, SPZ1, HAVCR2, ABCC11, MCU, LRSAM1, RSAD2,
DNER, ODAD1, MYOCD, PRRT2, SGF29, SORCS1, C1QTNF1, VASN, IL17RE, SLCO6A1, SIRPA, PTPRVP, PLB1, ZSWIM2, HFM1, BBS12, ARID2, PRSS55, NRK, SPESP1, IFNL1, OR10A4, MIF-AS1, CRB2, STON1-GTF2A1L,
HCAR2, TICAM2, GSTK1, SUMO4, MIRLET7C, MIR10A, MIR141, MIR145, MIR146A, MIR150, MIR191, MIR19B1, MIR200A, MIR216A, MIR99B, MIR148B, MIR151A, MIR373, MIR375, MIR377, HNP1, MIR146B, NPS, DELYQ11, NCF1,
MIR618, MIR802, KTWS, SOD2-OT1, CD24, MFT2, MIR1915, MIR1249, MIR1207, TMED7-TICAM2, RPL17-C18orf32, KLRC4-KLRK1, COMMD3-BMI1, MIR4490, TREM2, SIRT1-AS, H3P23, H3P10, H3P40

UMLS: C0022658
